# chemical synaptic transmission (GO:0007268)

Organism: Caenorhabditis elegans
Source: WormEnrichr library GO Biological Process AutoRIF
Set type: genes linked to the term through PubMed papers that mention both

Genes (22):
- ceh-12 (Homeobox domain-containing protein;Homeobox protein ceh-12)
- ckk-1 (Calcium/calmodulin-dependent protein kinase kinase)
- cmk-1 (Calcium/calmodulin-dependent protein kinase type 1)
- crh-1 (CREB homolog crh-1)
- daf-16 (Forkhead box protein O)
- dyn-1 (Dynamin)
- eat-4 (Major facilitator superfamily (MFS) profile domain-containing protein;putative vesicular glutamate transporter eat-4)
- emb-27 (Cell division cycle protein 16 homolog)
- glr-1 (Glutamate receptor 1)
- gpa-3 (Guanine nucleotide-binding protein alpha-3 subunit)
- lgc-55 (Ligand-Gated ion Channel)
- lis-1 (Lissencephaly-1 homolog)
- ser-2 (G-protein coupled receptors family 1 profile domain-containing protein;Tyramine receptor Ser-2)
- snb-1 (Synaptobrevin-1)
- syd-9 (Zinc finger protein syd-9)
- unc-10 (Rab-3-interacting molecule unc-10)
- unc-104 (Kinesin-like protein unc-104)
- unc-37 (Transcription factor unc-37)
- unc-4 (Homeobox protein unc-4)
- unc-52 (Basement membrane proteoglycan;Basement membrane-specific heparan sulfate proteoglycan core protein;Ig-like domain-containing protein)
- unc-75 (RRM domain-containing protein)
- ykt-6 (synaptobrevin family protein)
